Gene set: GOBP_AMINE_CATABOLIC_PROCESS
Species: Mus musculus
Database: MSigDB 2026.2.Mm, GO biological process
Description: amine catabolic process
Exact source: GO:0009310

Members (16):
Dmgdh, Dhps, Slc6a3, Comt, Hnmt, Atp2b4, Maob, Dbh, Sult1a1, Sardh, Sat1, Smox, Maoa, Aldh2, Tomt, Paox
